Organism: Homo sapiens
Source: miEAA, miRTarBase mature

microRNAs (11):
- hsa-miR-1-3p
- hsa-miR-1245a
- hsa-miR-16-5p
- hsa-miR-335-5p
- hsa-miR-4638-5p
- hsa-miR-4765
- hsa-miR-615-3p
- hsa-miR-640
- hsa-miR-6790-3p
- hsa-miR-6821-3p
- hsa-miR-8079

microRNA set: ALDH2
